Transcription factor: mid (midline)
Species: Drosophila melanogaster
Database: TFLink, small- and large-scale evidence

Targets (2):
ng1 wg
